# MP:0000536 hydroureter

Organism: Mus musculus
Source: Enrichr library MGI Mammalian Phenotype 2017
Set type: genes associated with a phenotype

Genes (16):
Agtr2 Anp32b Aqp2 Bmp4 Bmp5 Bmp7 Cntrl Dlg1 Foxd2 Fstl1 Lzts2 Pax2 Robo1 Slit2 Spry1 Tshz3
